Organism: Homo sapiens
Source: DisGeNET, all sources
Class: Neoplastic Process

Score 0.3 or more (4):
CHEK2 AR RAD51B TOX3

Score 0.1 to 0.3 (1):
BRCA2

Score below 0.1, mostly text-mined (9):
BRCA1, ESR1, LHCGR, MEN1, PRLR, SULT1A1, TP53, TMSB4Y, EMSY

Disease: Breast Neoplasms, Male
UMLS: C0242788
